# lateral semicircular canal

Organism: Danio rerio
Source: FishEnrichr library Phenotype GeneRIF Predicted zscore
Set type: genes predicted for the term from their co-expression with genes already linked to it

Genes (90):
- apela (apelin receptor early endogenous ligand)
- aqp3a (aquaporin 3a)
- asb11 (ankyrin repeat and SOCS box containing 11)
- aurka (aurora kinase A)
- bmp2b (bone morphogenetic protein 2b)
- brd2a (bromodomain containing 2a)
- cat (catalase)
- ccnd1 (cyclin D1)
- cd2ap (CD2 associated protein)
- cdc25b (cell division cycle 25B)
- cdc6 (cell division cycle 6 homolog (S. cerevisiae))
- cdh1 (cadherin 1, type 1, E-cadherin (epithelial))
- cdt1 (chromatin licensing and DNA replication factor 1)
- cfap298 (cilia and flagella associated protein 298)
- cfl1l (cofilin 1 (non-muscle), like)
- cldnb (claudin b)
- cnot8 (CCR4-NOT transcription complex, subunit 8)
- creb3l2 (cAMP responsive element binding protein 3 like 2)
- cxadr (CXADR cell adhesion molecule)
- cxcr4a (C-X-C motif chemokine receptor 4a)
- ddx39ab (DExD-box helicase 39Ab)
- dio1 (iodothyronine deiodinase 1)
- dkc1 (dyskerin pseudouridine synthase 1)
- dtl (denticleless E3 ubiquitin protein ligase adapter)
- dvl2 (dishevelled segment polarity protein 2)
- eepd1 (endonuclease/exonuclease/phosphatase family domain containing 1)
- elavl1a (ELAV like RNA binding protein 1a)
- epcam (epithelial cell adhesion molecule)
- eve1 (even-skipped-like1)
- ezh2 (enhancer of zeste 2 polycomb repressive complex 2 subunit)
- fbl (fibrillarin rRNA 2'-O-methyltransferase)
- fdx1 (ferredoxin 1)
- fgf10a (fibroblast growth factor 10a)
- fgf10b (fibroblast growth factor 10b)
- foxo1a (forkhead box O1 a)
- fzd7b (frizzled class receptor 7b)
- gdf3 (growth differentiation factor 3)
- gfi1aa (growth factor independent 1A transcription repressor a)
- her7 (hairy and enhancer of split related-7)
- hmgcs1 (3-hydroxy-3-methylglutaryl-CoA synthase 1 (soluble))
- id1 (inhibitor of DNA binding 1, HLH protein)
- ism1 (isthmin 1)
- itga6b (integrin subunit alpha 6b)
- itgb3a (integrin subunit beta 3a)
- jupa (junction plakoglobin a)
- kcng4b (potassium voltage-gated channel modifier subfamily G member 4b)
- kremen1 (kringle containing transmembrane protein 1)
- leg1.1 (liver-enriched gene 1, tandem duplicate 1)
- leg1.2 (liver-enriched gene 1, tandem duplicate 2)
- mapk14a (mitogen-activated protein kinase 14a)
- med27 (mediator complex subunit 27)
- myo6b (myosin VIb)
- nipblb (NIPBL cohesin loading factor b)
- nop10 (NOP10 ribonucleoprotein homolog (yeast))
- osbpl2b (oxysterol binding protein-like 2b)
- otol1a (otolin 1a)
- pax7a (paired box 7a)
- pcsk5a (proprotein convertase subtilisin/kexin type 5a)
- pkp2 (plakophilin 2)
- pnn (pinin, desmosome associated protein)
- pou5f3 (POU domain, class 5, transcription factor 3)
- prmt6 (protein arginine methyltransferase 6)
- rac1a (Rac family small GTPase 1a)
- rbm24a (RNA binding motif protein 24a)
- runx2b (RUNX family transcription factor 2b)
- ryk (receptor like tyrosine kinase)
- s100s (S100 calcium binding protein S)
- shbg (sex hormone-binding globulin)
- slc17a8 (solute carrier family 17 member 8)
- slc43a1a (solute carrier family 43 member 1a)
- snai1a (snail family zinc finger 1a)
- snu13b (SNU13 homolog, small nuclear ribonucleoprotein b (U4/U6.U5))
- snw1 (SNW domain containing 1)
- sox3 (SRY-box transcription factor 3)
- sp1 (sp1 transcription factor)
- spint1a (serine peptidase inhibitor, Kunitz type 1 a)
- st14a (ST14 transmembrane serine protease matriptase a)
- stm (starmaker)
- tbp (TATA box binding protein)
- tbx16 (T-box transcription factor 16)
- tjp3 (tight junction protein 3)
- tmc1 (transmembrane channel-like 1)
- tmc2a (transmembrane channel-like 2a)
- tmprss4a (transmembrane serine protease 4a)
- tp63 (tumor protein p63)
- ttpa (tocopherol (alpha) transfer protein)
- unga (uracil DNA glycosylase a)
- vgll4l (vestigial like 4 like)
- vox (ventral homeobox)
- vrtn (vertebrae development associated)
